Organism: Homo sapiens
Source: ChEA3 tissue library, all tissues
Content: genes co-expressed with the factor in samples of this tissue

Co-expressed genes (300):
OAS3, MX1, OAS2, SAMD9, CXCL10, OAS1, IFIT2, CXCL11, PARP14, IFIT3, TAP1, DTX3L, TRIM22, GBP1, SAMD9L, CMPK2, RSAD2, HELZ2, IFI44L, IFIT1, EPSTI1, ADAR, PARP10, MX2, RNF213,
GBP4, TNFSF10, IFIH1, APOL6, STAT2, DDX60, LAP3, PARP12, IFI16, TRANK1, APOL3, SLFN5, GBP2, GBP5, TRIM25, NLRC5, IFI44, PARP9, IFI6, CMTR1, IRF7, XAF1, ZNFX1, EIF2AK2, DDX60L,
HERC6, IFNB1, WARS1, DHX58, HLA-A, RIGI, WIPF1, PI4K2B, LY75, SP100, HAPLN3, SP110, LCP1, STAT6, IFI35, APOBEC3A, BTN3A3, ACTR3, IRF9, IRF1, SHFL, USP18, LGALS9, CD48, SP140,
CD80, MYO1G, HLA-B, RFTN1, CYTH1, LY6E, IFNA1, ACTR2, LYN, CCR7, ELF4, MBD2, CSK, NFKB2, FNBP1, ANXA6, DOCK8, ISY1-RAB43, LAMP3, KLF13, DOCK2, DOCK10, ARHGAP30, XXBAC-BPG246D15.9, ERAP1,
RUNX3, PML, ISG20, HCLS1, PIK3AP1, IRF4, TNFRSF14, TRAFD1, TRIM21, TEP1, CYLD, KIAA0040, MYD88, NFKB1, TLN1, N4BP1, GVINP1, SAMHD1, TRIM14, PTPRC, PTK2B, TNIP1, NCKAP1L, TRAF1, RAPGEF1,
TAP2, AC013264.1, LPXN, MYO9B, CCR5, MGAT1, MVP, ETS1, HLA-DRB1, TRAF3, BTN3A1, TNFRSF8, CXCL9, ISG15, PIK3CD, RELB, FGL2, TBC1D2B, IRF5, CD53, CARD11, NOD2, CD274, SECTM1, TYMP,
PRKCD, PDCD1LG2, LRP10, PTPN6, PPP1R16B, UNC93B1, HLA-E, P2RY10, TRAPPC10, IKZF1, SMCHD1, PLSCR1, RASSF5, STK4, TLR7, LILRB1, MBNL1, IRF2, IL21R, FAS, EHBP1L1, JADE2, NCF1, IL10RA, PPP1R18,
UBA7, GIMAP8, TLR8, SH3BP1, EHD4, KDM2A, SBNO2, B2M, RAP1A, MDFIC, CTSS, ANXA11, RAB35, PIK3R6, ADPRH, CCR1, STAT3, UBE2Z, THEMIS2, IDO1, CSF2RB, OGFR, CASP1, NR3C1, MCL1,
WDR1, ANKRD33B, ZDHHC5, ARAP1, MSN, SQOR, NFKBIE, SEMA7A, TCIRG1, CORO1A, IGF2R, CTSH, CYBB, HLA-DQB1, TRIP12, LAPTM5, MAPKAPK2, KHNYN, SLC15A3, XRN1, GIMAP5, TYK2, JAK2, RIPK1, BCL2,
APBB1IP, TGOLN2, AKNA, NUB1, OASL, RPS6KA1, PARP4, RASAL3, ANKRD22, VASP, TMEM127, CD40, MPEG1, UBE2L6, GIMAP6, SZRD1, SIGLEC1, JAK3, DRAM1, GMIP, DUSP5, GNAI2, PLEKHO2, MOB3A, ADCY7,
IFIT5, TIFA, SUN2, CMKLR1, TFEB, LCP2, CASP4, CD38, NCF2, PPP6R1, NCF1C, ATF5, SH3KBP1, ZBTB32, NMI, AIM2, NADK, ANKRD13A, SOCS1, FMNL1, HLA-C, LILRB2, LITAF, ERAP2, RNF19B,
PLEKHO1, PSD4, MKNK2, FMNL3, MLLT6, MYH9, MSL3, MAP4K1, RIC1, SMAP2, TDRD7, PTPRJ, IQGAP1, FYB1, PLEK, FPR3, SLAMF7, STX11, ZNF267, PATL1, ITGAL, CARMIL2, PCGF5, TLR1, MOV10

Transcription factor: STAT1 (signal transducer and activator of transcription 1)
